Organism: Homo sapiens
Source: Enrichr library Reactome 2022
Set type: genes taking part in a curated pathway
Resource: https://reactome.org/download-data

Genes (118):
- CENPO (centromere protein O)
- CENPA (centromere protein A)
- PCNA (proliferating cell nuclear antigen)
- TINF2 (TERF1 interacting nuclear factor 2)
- RUVBL1 (RuvB like AAA ATPase 1)
- H2AC19 (H2A clustered histone 19)
- HJURP (Holliday junction recognition protein)
- POLR1A (RNA polymerase I subunit A)
- DNA2 (DNA replication helicase/nuclease 2)
- STN1 (STN1 subunit of CST complex)
- WRAP53 (WD repeat containing antisense to TP53)
- NHP2 (NHP2 ribonucleoprotein)
- RUVBL2 (RuvB like AAA ATPase 2)
- SMARCA5 (SNF2 related chromatin remodeling ATPase 5)
- POLD3 (DNA polymerase delta 3, accessory subunit)
- POLR2G (RNA polymerase II subunit G)
- POLR2A (RNA polymerase II subunit A)
- POLR2D (RNA polymerase II subunit D)
- POLR2L (RNA polymerase II, I and III subunit L)
- H2AX (H2A.X variant histone)
- TERT (telomerase reverse transcriptase)
- CENPI (centromere protein I)
- CHTF8 (chromosome transmission fidelity factor 8)
- POLA1 (DNA polymerase alpha 1, catalytic subunit)
- PPP6C (protein phosphatase 6 catalytic subunit)
- CCNA2 (cyclin A2)
- H2AZ1 (H2A.Z variant histone 1)
- RBBP4 (RB binding protein 4, chromatin remodeling factor)
- CENPM (centromere protein M)
- H2BC11 (H2B clustered histone 11)
- KNL1 (kinetochore scaffold 1)
- H2BC17 (H2B clustered histone 17)
- ANKRD28 (ankyrin repeat domain 28)
- POLD4 (DNA polymerase delta 4, accessory subunit)
- PRIM2 (DNA primase subunit 2)
- H2AC14 (H2A clustered histone 14)
- H2BC5 (H2B clustered histone 5)
- CENPS-CORT (CENPS-CORT readthrough)
- RFC3 (replication factor C subunit 3)
- CENPN (centromere protein N)
- CENPT (centromere protein T)
- ACD (ACD shelterin complex subunit and telomerase recruitment factor)
- H2AC4 (H2A clustered histone 4)
- H2BC1 (H2B clustered histone 1)
- POLR2K (RNA polymerase II, I and III subunit K)
- POLR2E (RNA polymerase II, I and III subunit E)
- CENPK (centromere protein K)
- CENPX (centromere protein X)
- H2AC6 (H2A clustered histone 6)
- H4C15 (H4 clustered histone 15)
- GAR1 (GAR1 ribonucleoprotein)
- FEN1 (flap structure-specific endonuclease 1)
- H2AJ (H2A.J histone)
- CDK2 (cyclin dependent kinase 2)
- POLR2F (RNA polymerase II, I and III subunit F)
- H2BC12L (H2B clustered histone 12 like)
- RFC4 (replication factor C subunit 4)
- RBBP7 (RB binding protein 7, chromatin remodeling factor)
- WRN (WRN RecQ like helicase)
- POLR2I (RNA polymerase II subunit I)
- CCNA1 (cyclin A1)
- POT1 (protection of telomeres 1)
- TERF2 (telomeric repeat binding factor 2)
- H2BC4 (H2B clustered histone 4)
- MIS18BP1 (MIS18 binding protein 1)
- RFC5 (replication factor C subunit 5)
- BLM (BLM RecQ like helicase)
- PPP6R3 (protein phosphatase 6 regulatory subunit 3)
- NOP10 (NOP10 ribonucleoprotein)
- POLR2J (RNA polymerase II subunit J)
- LRIG1 (leucine rich repeats and immunoglobulin like domains 1)
- H2AC7 (H2A clustered histone 7)
- H2BC15 (H2B clustered histone 15)
- CHTF18 (chromosome transmission fidelity factor 18)
- H2BC3 (H2B clustered histone 3)
- CENPU (centromere protein U)
- PIF1 (PIF1 5'-to-3' DNA helicase)
- POLA2 (DNA polymerase alpha 2, accessory subunit)
- RTEL1 (regulator of telomere elongation helicase 1)
- TERF2IP (TERF2 interacting protein)
- DKC1 (dyskerin pseudouridine synthase 1)
- H2BC12 (H2B clustered histone 12)
- H2BC14 (H2B clustered histone 14)
- TERF1 (telomeric repeat binding factor 1)
- H3-3B (H3.3 histone B)
- PRIM1 (DNA primase subunit 1)
- SHQ1 (SHQ1, H/ACA ribonucleoprotein assembly factor)
- H2BC13 (H2B clustered histone 13)
- ATRX (ATRX chromatin remodeler)
- NPM1 (nucleophosmin 1)
- SLC19A1 (solute carrier family 19 member 1)
- CTC1 (CST telomere replication complex component 1)
- POLR1B (RNA polymerase I subunit B)
- RSF1 (remodeling and spacing factor 1)
- H2AC20 (H2A clustered histone 20)
- POLR2C (RNA polymerase II subunit C)
- POLR2H (RNA polymerase II, I and III subunit H)
- H2BC9 (H2B clustered histone 9)
- DAXX (death domain associated protein)
- POLR2B (RNA polymerase II subunit B)
- H2AB1 (H2A.B variant histone 1)
- POLD2 (DNA polymerase delta 2, accessory subunit)
- RPA3 (replication protein A3)
- CENPH (centromere protein H)
- RFC2 (replication factor C subunit 2)
- CENPL (centromere protein L)
- CENPW (centromere protein W)
- H2BC26 (H2B clustered histone 26)
- ITGB3BP (integrin subunit beta 3 binding protein)
- POLD1 (DNA polymerase delta 1, catalytic subunit)
- H3-4 (H3.4 histone, cluster member)
- H2AZ2 (H2A.Z variant histone 2)
- DSCC1 (DNA replication and sister chromatid cohesion 1)
- H2BC21 (H2B clustered histone 21)
- MIS18A (MIS18 kinetochore protein A)
- OIP5 (Opa interacting protein 5)
- CENPQ (centromere protein Q)
- CENPP (centromere protein P)

Gene set: Chromosome Maintenance R-HSA-73886
